protein binding (part 10 of 11)
Saccharomyces cerevisiae S288C, Gene Ontology annotations

Binding to a protein.

Identifier: GO:0005515
Synonyms: protein amino acid binding
Parent terms: is a binding
Child terms with annotated genes: SNARE binding (37); G-protein alpha-subunit binding (3); signaling receptor binding (3); calmodulin binding (14); profilin binding (2); cytoskeletal protein binding (114); transcription factor binding (73); enzyme binding (183); protein domain specific binding (19); clathrin binding (15); cyclin binding (6); heat shock protein binding (25); translation initiation factor binding (28); G-protein beta-subunit binding (4); G-protein gamma-subunit binding (1); ubiquitin-like protein binding (54); GTPase activating protein binding (2); histone binding (41); identical protein binding (197); ATP-dependent protein binding (1); phosphatidylinositol 3-kinase binding (1); transmembrane transporter binding (1); dynein light chain binding (1); dynein heavy chain binding (1); dynein intermediate chain binding (2); protein dimerization activity (75); calcium-dependent protein binding (1); cell adhesion molecule binding (4); protein kinase A binding (1); protein-folding chaperone binding (33); phosphoprotein binding (13); misfolded protein binding (12); dynein light intermediate chain binding (1); importin-alpha family protein binding (2); translation elongation factor binding (10); proline-rich region binding (1); scaffold protein binding (3); cullin family protein binding (4); modification-dependent protein binding (16); cargo receptor ligand activity (1); splicing factor binding (2)
Aspect: molecular function
Evidence codes: IDA direct assay; IPI physical interaction

Genes annotated directly, continued:
- IMA1: enables, IPI with RSP5 PMID:16606443
- NBP1: enables, IPI with MPS2 PMID:16436507; IPI with KAP123 PMID:21785410
- BLM10: enables, IPI with PRE2 PMID:16429126; IPI with PRE2 PMID:18927584; IPI with GSP1 PMID:23982732; IPI with PRE2 PMID:37968396
- AGP2: enables, IPI with YSC84 PMID:14737190; IPI with LSB3 PMID:14737190; IPI with YSC84 PMID:19841731; IPI with LSB3 PMID:19841731
- ATG16: enables, IPI with ATG12 PMID:10406794; IPI with ATG5 PMID:10406794; IPI with ATG12 PMID:10688190; IPI with ATG5 PMID:10688190; 5 more
- GNP1 (glutamine permease GNP1): enables, IPI with SHR3 PMID:10688190; IPI with SHR3 PMID:16093310; IPI with SHR3 PMID:37968396
- PRP3 (U4/U6-U5 snRNP complex subunit PRP3): enables, IPI with PRP4 PMID:11283351; IPI with PRP4 PMID:16429126; IPI with PRP4 PMID:18719252; IPI with PRP4 PMID:37968396
- SEN2: enables, IPI with SEN54 PMID:16429126; IPI with SEN54 PMID:37968396; IPI with SEN54 PMID:9200603
- LSB3: enables, IPI with GTS1 PMID:10688190; IPI with SLA1 PMID:11743162; IPI with HUA1 PMID:11743162; IPI with ACF4 PMID:11743162; 70 more
- RPN10 (proteasome regulatory particle base subunit RPN10): enables, IPI with RPN1 PMID:10688918; IPI with RPN1 PMID:16429126; IPI with DSK2 PMID:17082762; IPI with RPT5 PMID:17499717; 4 more
- GPI16: enables, IPI with GPI17 PMID:15939668; IPI with GAA1 PMID:16093310; IPI with GPI8 PMID:16093310; IPI with GAA1 PMID:16429126; 7 more
- LSM3: enables, IPI with PAT1 PMID:10900456; IPI with LSM2 PMID:10900456; IPI with LSM5 PMID:10900456; IPI with LSM1 PMID:10900456; 27 more
- PRT1 (translation initiation factor eIF3 core subunit b): enables, IPI with ADE13 PMID:11805826; IPI with NIP1 PMID:16429126; IPI with RPG1 PMID:16429126; IPI with TIF34 PMID:16429126; 25 more
- MPP6: enables, IPI with NRD1 (has input NRD1) PMID:27076633
- KIC1: enables, IPI with SOG2 PMID:10688190; IPI with HYM1 PMID:11805837; IPI with SLT2 PMID:11805837; IPI with SOG2 PMID:11805837; 7 more
- SIS2: enables, IPI with CAB3 PMID:14690591; IPI with PPZ1 PMID:18467557; IPI with PPZ2 PMID:18467557; IPI with CAB3 PMID:18467557; 12 more
- ATG31: enables, IPI with ATG17 PMID:17362880; IPI with ATG17 PMID:23219485; IPI with MSP1 PMID:29650645
- JAC1 (J-type chaperone JAC1): enables, IPI with ISU1 PMID:12756240
- BRE2: enables, IPI with SDC1 (occurs in Set1C/COMPASS complex) PMID:10688190; IPI with SET1 (occurs in Set1C/COMPASS complex) PMID:11742990; IPI with SDC1 (occurs in Set1C/COMPASS complex) PMID:11742990; IPI with SET1 (occurs in Set1C/COMPASS complex) PMID:11805837; 7 more
- MEH1: enables, IPI with SLM4 PMID:10688190; IPI with SLM4 PMID:11283351; IPI with SLM4 PMID:18467557; IPI with GTR2 PMID:18467557; 6 more
- YJR056C: enables, IPI with BOI1 PMID:11743162; IPI with BOI1 PMID:19841731
- LSM4: enables, IPI with LSM1 PMID:10688190; IPI with LSM8 PMID:10688190; IPI with LSM7 PMID:10688190; IPI with LSM6 PMID:10688190; 38 more
- BUD14: enables, IPI with GLC7 PMID:10688190; IPI with BEM2 PMID:11805826; IPI with KIN2 PMID:11805837; IPI with GLC7 PMID:16107882; 9 more
- CDC23 (anaphase promoting complex subunit CDC23): enables, IPI with SWM1 (occurs in anaphase-promoting complex) PMID:11805837; IPI with MND2 (occurs in anaphase-promoting complex) PMID:12477395; IPI with SWM1 (occurs in anaphase-promoting complex) PMID:12477395; IPI with MND2 (occurs in anaphase-promoting complex) PMID:12609981; 4 more
- ALG13: enables, IPI with ALG14 (occurs in endoplasmic reticulum) PMID:16100110
- PLP2: enables, IPI with STE4 PMID:10749875; IPI with STE18 PMID:10749875; IPI with CCT2 PMID:17429077
- CRM1: enables, IPI with ACE2 PMID:18715118; IPI with UniProtKB:P61925 PMID:20485264; IPI with ACE2 PMID:26673895
- WBP1: enables, IPI with STT3 PMID:14530272; IPI with COP1 PMID:14699056; IPI with SEC61 PMID:15831493; IPI with SSS1 PMID:15831493; 13 more
- OPY2: enables, IPI with STE50 PMID:19846660; IPI with MSB2 PMID:26598606
- SEC13 (GTPase-activating protein SEC13): enables, IPI with MTC5 PMID:10688190; IPI with SEC31 PMID:11805837; IPI with SEC31 PMID:16429126; IPI with NUP145 PMID:16429126; 13 more
- CAC2: enables, IPI with MSI1 PMID:16429126; IPI with MSI1 PMID:21256037; IPI with MSI1 PMID:37968396
- TKL1: enables, IPI with TKL2 PMID:16429126; IPI with RSP5 PMID:16606443; IPI with TKL2 PMID:31454312; IPI with TKL2 PMID:37968396
- YOR1: enables, IPI with GYL1 PMID:23831759
- SDH2: enables, IPI with SDH1 PMID:16429126; IPI with SDH1 PMID:24954416; IPI with SDH1 PMID:37968396
- CTF13: enables, IPI with SKP1 PMID:10688190; IPI with SKP1 PMID:11805837; IPI with DAM1 (occurs in kinetochore) PMID:12925767; IPI with SKP1 PMID:14747994; 9 more
- RFA2: enables, IPI with RAD52 PMID:16429126; IPI with RFA1 PMID:16429126; IPI with RFA3 PMID:16429126; IPI with RFA3 PMID:18719252; 5 more
- GYP7: enables, IPI with UBI4 PMID:17183369
- YIL108W: enables, IPI with PIN3 PMID:11743162; IPI with PIN3 PMID:19841731
- PRE4: enables, IPI with PRE1 PMID:11595789; IPI with PRE2 PMID:16429126; IPI with PRE2 PMID:17892321; IPI with PRE1 PMID:18278055; 3 more
- TRM82: enables, IPI with TRM8 PMID:12403464; IPI with TRM8 PMID:16429126; IPI with TRM8 PMID:18184583; IPI with TRM8 PMID:37968396
- MIG1: enables, IPI with HSP82 PMID:15766533
- YEF1: enables, IPI with UTR1 PMID:11283351; IPI with UTR1 PMID:16429126; IPI with UTR1 PMID:31454312; IPI with UTR1 PMID:37968396
- SRP101: enables, IPI with SRP102 PMID:12654246; IPI with SRP102 PMID:16429126; IPI with SRP102 PMID:16627619; IPI with SRP102 PMID:18719252; 1 more
- ATG11: enables, IPI with ATG1 PMID:11309418; IPI with ATG1 PMID:20489023; IPI with ATG1 PMID:22885598; IPI with ATG32 PMID:23559066; 6 more
- SEC17: enables, IPI with TLG1 PMID:10397773; IPI with TLG2 PMID:10397773; IPI with TLG1 PMID:9427746; IPI with TLG2 PMID:9427746
- SET1: enables, IPI with SWD2 (occurs in Set1C/COMPASS complex) PMID:11742990; IPI with SHG1 (occurs in Set1C/COMPASS complex) PMID:11742990; IPI with BRE2 (occurs in Set1C/COMPASS complex) PMID:11742990; IPI with SSC1 PMID:11805837; 13 more
- NAB2: enables, IPI with GFD1 PMID:10688190; IPI with KAP104 PMID:11805837; IPI with MLP1 PMID:12531921; IPI with GFD1 PMID:15208322; 5 more
- SEC2: enables, IPI with SEC4 PMID:17292842; IPI with SEC4 PMID:17488829
- COT1 (metal cation transporter COT1): enables, IPI with FTH1 PMID:18467557; IPI with FTH1 PMID:28183979
- MLP1: enables, IPI with NAB2 PMID:12531921; IPI with MLP2 PMID:16027220; IPI with MLP2 PMID:37968396
- MRX18: enables, IPI with RSP5 PMID:16606443
- SEC72: enables, IPI with SEC63 PMID:16093310; IPI with SEC66 PMID:16093310; IPI with SEC63 PMID:16429126; IPI with SEC66 PMID:16429126; 5 more
- ATG10: enables, IPI with ATG7 PMID:18719252; IPI with ATG7 PMID:22056771; IPI with ATG7 PMID:23142976
- RNQ1: enables, IPI with SIS1 PMID:18480252; IPI with SIS1 PMID:37968396
- SRL2: enables, IPI with MET30 PMID:10688190; IPI with MET30 PMID:14690591
- DRE2: enables, IPI with TAH18 PMID:16429126; IPI with TAH18 PMID:18467557; IPI with TAH18 PMID:18719252; IPI with TAH18 PMID:19194512; 3 more
- TOM20: enables, IPI with TOM40 (occurs in mitochondrion; occurs in mitochondrial outer membrane translocase complex) PMID:11276259; IPI with TOM22 (occurs in mitochondrial outer membrane translocase complex) PMID:23911324; IPI with TOM40 (occurs in mitochondrion; occurs in mitochondrial outer membrane translocase complex) PMID:37968396; IPI with TOM22 (occurs in mitochondrial outer membrane translocase complex) PMID:37968396; 2 more
- BLI1: enables, IPI with SNN1 PMID:10688190; IPI with SNN1 PMID:18719252; IPI with SNN1 PMID:23547030; IPI with SNN1 PMID:37968396
- UBA2: enables, IPI with AOS1 PMID:11805826; IPI with AOS1 PMID:16429126; IPI with AOS1 PMID:20164921; IPI with SMT3 PMID:20164921; 1 more
- SWM2: enables, IPI with TGS1 PMID:10688190; IPI with TGS1 PMID:18719252; IPI with TGS1 PMID:20621096; IPI with TGS1 PMID:37968396
- SSE1: enables, IPI with HSP82 PMID:15766533; IPI with HSP82 PMID:15879519; IPI with SSA1 PMID:16429126; IPI with SSB1 PMID:16429126; 8 more
- SEC39: enables, IPI with TIP20 PMID:16429126; IPI with USE1 PMID:16429126; IPI with DSL1 PMID:16429126; IPI with DSL1 PMID:18719252; 7 more
- PPE1: enables, IPI with PPH21 PMID:11805837; IPI with PPH21 PMID:17550305
- RHO2: enables, IPI with BEM4 PMID:8754839
- GAL11: enables, IPI with PDR1 PMID:18385733; IPI with UniProtKB:P36956-1 PMID:18385733; IPI with GCN4 PMID:19940160
- SWH1: enables, IPI with SCS2 PMID:16429126; IPI with SCS2 PMID:24366873; IPI with SCS2 PMID:37968396
- SSK22: enables, IPI with SSK1 PMID:11805837; IPI with SSK1 PMID:18719252; IPI with SSK1 PMID:20489023
- YBR137W: enables, IPI with SGT2 PMID:16429126; IPI with SGT2 PMID:20850366; IPI with SGT2 PMID:37968396
- EMP46: enables, IPI with EMP47 PMID:16429126; IPI with EMP47 PMID:31454312; IPI with EMP47 PMID:37968396
- DCR2: enables, IPI with IRE1 PMID:16990850
- PEP7: enables, IPI with VPS45 PMID:10978279; IPI with VPS45 PMID:12553664; IPI with VPS45 PMID:18719252; IPI with VPS45 PMID:37968396
- ORC4: enables, IPI with ORC5 PMID:16429126; IPI with ORC1 PMID:16429126; IPI with ORC5 PMID:17825065; IPI with ORC1 PMID:17825065; 8 more
- GUT1: enables, IPI with GPP2 PMID:20489023; IPI with GPP2 PMID:37968396
- SLX5: enables, IPI with SLX8 PMID:10688190; IPI with SLX8 PMID:11139495; IPI with SLX8 PMID:37968396
- LST8 (TOR complex subunit LST8): enables, IPI with TOR2 PMID:12408816; IPI with TOR1 PMID:12408816; IPI with KOG1 PMID:12408816; IPI with TSC11 PMID:12408816; 10 more
- SNR36: enables, IPI with NHP2 PMID:11433018
- UTP9: enables, IPI with UTP8 (occurs in ribonucleoprotein complex) PMID:12150911; IPI with UTP15 (occurs in ribonucleoprotein complex) PMID:12150911; IPI with UTP4 (occurs in ribonucleoprotein complex) PMID:12150911; IPI with UTP8 (occurs in ribonucleoprotein complex) PMID:16429126; 14 more
- SSA4: enables, IPI with SIS1 PMID:17892321; IPI with SIS1 PMID:37968396
- SFP1: enables, IPI with MRS6 PMID:11805837; IPI with MRS6 PMID:16429126; IPI with MRS6 PMID:18467557; IPI with MRS6 PMID:21179020; 1 more
- BIM1: enables, IPI with DAM1 (occurs in kinetochore) PMID:12925767
- GET1: enables, IPI with GET3 PMID:11805837; IPI with GET3 PMID:16269340; IPI with GET3 PMID:16816426; IPI with GET3 PMID:18467557; 5 more
- LSM5 (RNA-binding protein LSM5): enables, IPI with LSM2 PMID:10688190; IPI with PAT1 PMID:10900456; IPI with LSM2 PMID:10900456; IPI with LSM4 PMID:10900456; 24 more
- VTA1: enables, IPI with VPS4 PMID:12953057; IPI with VPS4 PMID:16193069; IPI with SNF7 PMID:16601096; IPI with VPS4 PMID:16601096; 11 more
- UTP15: enables, IPI with UTP5 PMID:10688190; IPI with UTP9 (occurs in ribonucleoprotein complex) PMID:12150911; IPI with UTP9 (occurs in ribonucleoprotein complex) PMID:16429126; IPI with UTP8 PMID:16429126; 12 more
- NUM1: enables, IPI with TUB3 (occurs in cytoplasmic microtubule) PMID:11266443; IPI with SCS2 PMID:16429126; IPI with SCS2 PMID:25083872
- CTA1: enables, IPI with RSP5 PMID:16606443
- UNG1 (uracil-DNA glycosylase): enables, IPI with POL30 PMID:20967232
- DCC1: enables, IPI with CTF8 PMID:11389843; IPI with CTF8 PMID:37968396
- IMH1: enables, IPI with ARL1 PMID:12620188; IPI with ARL1 PMID:12620189
- GIN4: enables, IPI with NAP1 PMID:12058072; IPI with CDC11 PMID:12058072; IPI with SHS1 PMID:12058072; IPI with NAP1 PMID:16429126; 12 more
- WTM2: enables, IPI with RNR4 PMID:11805837; IPI with YOR283W PMID:11805837; IPI with WTM1 PMID:11805837; IPI with RNR4 (has input RNR4) PMID:16452505; 7 more
- VPS25 (ESCRT-II subunit protein VPS25): enables, IPI with SNF8 PMID:15329733; IPI with SNF8 PMID:15469844; IPI with VPS20 (occurs in membrane) PMID:18719252; IPI with VPS36 PMID:18719252; 8 more
- PRP40: enables, IPI with GPH1 PMID:16606443; IPI with PCK1 PMID:16606443; IPI with AMD1 PMID:16606443; IPI with MLS1 PMID:16606443; 7 more
- CIK1 (Cik1p): enables, IPI with KAR3 PMID:8106549
- BOI2: enables, IPI with BEM1 PMID:10688190; IPI with DSE1 PMID:10688190; IPI with DSE1 PMID:11743162; IPI with BEM1 PMID:11805826; 10 more
- ERV46: enables, IPI with ERV41 PMID:16093310; IPI with ERV41 PMID:16429126; IPI with ERV41 PMID:18467557; IPI with ERV41 PMID:31454312; 1 more
- CUL3: enables, IPI with YIL001W PMID:16429126; IPI with HRT1 PMID:18719252; IPI with HRT1 PMID:19882662; IPI with YIL001W PMID:37968396; 1 more
- SIN4: enables, IPI with NUT1 PMID:15477388; IPI with NUT1 PMID:16429126; IPI with NUT1 PMID:24882805; IPI with NUT1 PMID:37968396
- VTC1: enables, IPI with NYV1 PMID:11823419; IPI with NYV1 PMID:37968396
- ISW1: enables, IPI with IOC3 (occurs in Isw1 complex) PMID:12482963; IPI with IOC2 (occurs in Isw1 complex) PMID:12482963; IPI with IOC3 (occurs in Isw1 complex) PMID:16429126; IPI with IOC3 (occurs in Isw1 complex) PMID:21525927; 2 more
- CDC48: enables, IPI with NPL4 PMID:11283351; IPI with NPL4 PMID:11805826; IPI with SHP1 PMID:11805826; IPI with UFD1 PMID:11805826; 73 more
- SNT309: enables, IPI with PRP19 (occurs in spliceosomal complex; occurs in Prp19 complex) PMID:11805837; IPI with PRP19 (occurs in spliceosomal complex; occurs in Prp19 complex) PMID:11842115; IPI with NTC20 (occurs in spliceosomal complex) PMID:11842115; IPI with CLF1 (occurs in spliceosomal complex) PMID:11842115; 9 more
- MON1 (guanine nucleotide exchange factor MON1): enables, IPI with CCZ1 PMID:12364329; IPI with CCZ1 PMID:18719252; IPI with YPT10 PMID:37463208; IPI with CCZ1 PMID:37968396
- SIF2: enables, IPI with HOS4 PMID:10688190; IPI with HOS4 PMID:11283351; IPI with HOS4 PMID:11805837; IPI with HOS4 PMID:16429126; 3 more
- ATG34: enables, IPI with ATG8 PMID:11283351; IPI with AMS1 PMID:18719252; IPI with ATG8 PMID:18719252; IPI with HRR25 PMID:20489023; 5 more
- TUB4: enables, IPI with SPC97 PMID:10688190; IPI with SPC98 PMID:10688190; IPI with SPC97 PMID:16429126; IPI with SPC98 PMID:16429126; 7 more
- ATG1: enables, IPI with ATG13 PMID:10688190; IPI with ATG11 PMID:11309418; IPI with ATG13 PMID:16429126; IPI with ATG13 PMID:19805182; 7 more
- RSC4: enables, IPI with PAC1 PMID:37968396; IPI with RSC6 PMID:8980231; IPI with STH1 PMID:8980231; IPI with RSC8 PMID:8980231
- ORA1: enables, IPI with DUN1 PMID:11805837; IPI with SSA2 PMID:16429126; IPI with SSA2 PMID:37968396
- RFM1: enables, IPI with SUM1 (occurs in histone deacetylase complex) PMID:12612074; IPI with HST1 (occurs in histone deacetylase complex) PMID:12612074; IPI with SUM1 (occurs in histone deacetylase complex) PMID:37968396; IPI with HST1 (occurs in histone deacetylase complex) PMID:37968396
- ZDS1: enables, IPI with DBP5 PMID:15619606; IPI with GFD1 PMID:15619606
- VAM7: enables, IPI with VAM3 PMID:10385523; IPI with NYV1 PMID:10385523; IPI with YIF1 PMID:10688190; IPI with VAM3 PMID:10688190; 13 more
- GCD2: enables, IPI with GCN3 PMID:11805837; IPI with GCD7 PMID:11805837; IPI with GCN3 PMID:16429126; IPI with GCD7 PMID:16429126; 6 more
- YPK1 (serine/threonine protein kinase YPK1): enables, IPI with FPK1 PMID:19966303
- RPP1A: enables, IPI with RPP0 PMID:10688190; IPI with RPP2B PMID:12410829; IPI with RPP0 PMID:12410829; IPI with RPP2B PMID:37968396; 1 more
- YCK2: enables, IPI with YCK1 PMID:11805837; IPI with YCK1 PMID:31454312
- INP1: enables, IPI with PEX3 (occurs in peroxisome) PMID:23900285
- EBP2: enables, IPI with PRP43 PMID:16227579; IPI with SSF1 PMID:16429126; IPI with LOC1 PMID:16429126; IPI with BRX1 PMID:16429126; 54 more
- SRS2 (DNA helicase SRS2): enables, IPI with SMT3 PMID:10688190; IPI with DUN1 PMID:11805837; IPI with NEJ1 PMID:19571008; IPI with RAD55 PMID:22020281; 4 more
- MIM2: enables, IPI with MIM1 (occurs in mitochondrion) PMID:22467864
- APE1 (metalloaminopeptidase APE1): enables, IPI with ATG19 PMID:10688190; IPI with AMS1 PMID:11805837; IPI with ATG19 PMID:11805837; IPI with AMS1 PMID:18719252; 3 more
- RPT4: enables, IPI with RPT3 PMID:10688190; IPI with RPT3 PMID:11595789; IPI with RPT5 PMID:11742986; IPI with RPT3 PMID:11805837; 25 more
- RGA2: enables, IPI with UniProtKB:O88339 PMID:16537494; IPI with ENT2 PMID:16537494; IPI with ENT1 PMID:16537494
- YJU2: enables, IPI with SYF1 PMID:10688190; IPI with SYF1 PMID:16429126; IPI with SYF1 PMID:23438600; IPI with CLF1 PMID:23438600; 1 more
- MON2: enables, IPI with DOP1 PMID:16301316; IPI with DOP1 PMID:16429126; IPI with GGA2 PMID:18418388; IPI with DOP1 PMID:20477991; 1 more
- DCS2: enables, IPI with DCS1 PMID:16429126; IPI with DCS1 PMID:16729021; IPI with DCS1 PMID:16963086; IPI with DCS1 PMID:31454312; 1 more
- YAF9: enables, IPI with BDF1 PMID:15045029; IPI with SWC4 (has input SWC4) PMID:15302830; IPI with BDF1 PMID:37968396
- RPN14 (Rpn14p): enables, IPI with RPT5 PMID:11805837; IPI with RPT1 PMID:11805837; IPI with HSM3 PMID:11805837; IPI with NAS6 PMID:11805837; 20 more
- PEX31: enables, IPI with GLC7 PMID:16537909; IPI with GLC7 PMID:37968396
- ALB1: enables, IPI with ARX1 PMID:17652132; IPI with ARX1 PMID:23045392; IPI with ARX1 PMID:37968396
- TAF11: enables, IPI with TAF10 (occurs in transcription factor TFIID complex) PMID:10688190; IPI with TAF10 (occurs in transcription factor TFIID complex) PMID:10788514; IPI with TAF10 (occurs in transcription factor TFIID complex) PMID:12138208; IPI with TAF13 PMID:12582245; 5 more
- CUS1: enables, IPI with HSH49 (occurs in U2 snRNP) PMID:16314500; IPI with HSH49 (occurs in U2 snRNP) PMID:26393790; IPI with HSH49 (occurs in U2 snRNP) PMID:37070168; IPI with HSH49 (occurs in U2 snRNP) PMID:37968396
- TRS20: enables, IPI with TRS31 PMID:10688190; IPI with BET3 (occurs in TRAPP complex) PMID:11283351; IPI with TRS31 PMID:11283351; IPI with BET3 (occurs in TRAPP complex) PMID:11805826; 14 more
- SPT3: enables, IPI with SPT20 PMID:12186975; IPI with HFI1 PMID:12186975; IPI with SPT20 PMID:16429126; IPI with HFI1 PMID:16429126; 7 more
- AVO2: enables, IPI with TOR2 PMID:12408816; IPI with LST8 PMID:12408816; IPI with TOR2 PMID:14736892; IPI with LST8 PMID:14736892
- GCN1: enables, IPI with GCN2 PMID:11101534; IPI with GCN20 PMID:11101534; IPI with YIH1 PMID:15126500; IPI with GCN20 PMID:15722345; 8 more
- SSS1: enables, IPI with WBP1 PMID:15831493; IPI with OST1 PMID:15831493; IPI with SWP1 PMID:15831493; IPI with OST4 PMID:15831493; 5 more
- PTR2: enables, IPI with PDR15 PMID:23831759
- ECM25: enables, IPI with SLA1 PMID:10688190; IPI with SLA1 PMID:16429126; IPI with SLA1 PMID:19841731; IPI with SLA1 PMID:37968396
- BUD31: enables, IPI with CEF1 (occurs in spliceosomal complex) PMID:11805826; IPI with CEF1 (occurs in spliceosomal complex) PMID:11884590; IPI with CEF1 (occurs in spliceosomal complex) PMID:16429126; IPI with CEF1 (occurs in spliceosomal complex) PMID:27445308; 6 more
- SAM37: enables, IPI with SAM35 PMID:15205677; IPI with SAM35 PMID:17410204; IPI with SAM35 PMID:20111053; IPI with SAM50 PMID:20111053; 3 more
- CLC1 (clathrin light chain CLC1): enables, IPI with CHC1 PMID:16429126; IPI with CHC1 PMID:37968396; IPI with CHC1 PMID:9171338
- MED4: enables, IPI with CSE2 PMID:10688190; IPI with SRB7 PMID:10688190; IPI with MED7 PMID:10688190; IPI with CSE2 PMID:15477388; 12 more
- CDC28 (cyclin-dependent serine/threonine-protein kinase CDC28): enables, IPI with CLN3 PMID:10688190; IPI with CLN1 PMID:10688190; IPI with CLB5 PMID:10688190; IPI with CAK1 PMID:10688190; 30 more
- YER158C: enables, IPI with BOI1 PMID:11743162; IPI with BOI1 PMID:14737190; IPI with BOI2 PMID:14737190; IPI with BOI1 PMID:19841731; 1 more
- PDC5: enables, IPI with PDC1 PMID:16429126; IPI with PDC1 PMID:37968396
- GOS1: enables, IPI with SED5 PMID:11959998; IPI with SED5 PMID:23267104; IPI with SED5 PMID:9427746; IPI with SED5 PMID:9755865
- MGR1: enables, IPI with YME1 PMID:16267274; IPI with YME1 PMID:37968396
- NYV1: enables, IPI with VAM7 PMID:10385523; IPI with VTI1 PMID:10385523; IPI with VAM3 PMID:10385523; IPI with VAM3 PMID:10837468; 14 more
- MBP1: enables, IPI with SWI6 PMID:16429126; IPI with SWI6 PMID:21179020; IPI with SWI6 PMID:37968396; IPI with SWI6 PMID:8372350
- EMG1: enables, IPI with NOP14 (occurs in ribonucleoprotein complex) PMID:11694595; IPI with NOP14 (occurs in ribonucleoprotein complex) PMID:12150911; IPI with MPP10 PMID:15590835; IPI with NOP14 (occurs in ribonucleoprotein complex) PMID:16429126; 2 more
- RAD27: enables, IPI with POL30 PMID:11805837; IPI with POL30 PMID:20967232; IPI with POL30 PMID:7673186; IPI with DNA2 PMID:9121462
- PRM4: enables, IPI with PIH1 PMID:15670595
- HOS2: enables, IPI with CYC8 PMID:11069890; IPI with CYC8 PMID:14525981; IPI with UniProtKB:P61830 PMID:19379692
- PDR18: enables, IPI with ZRC1 PMID:23831759; IPI with LDO16 PMID:23831759
- ZDS2: enables, IPI with BOI1 PMID:10688190; IPI with BOI1 PMID:11743162; IPI with SLA1 PMID:19841731; IPI with BOI1 PMID:19841731
- URK1: enables, IPI with DAS2 PMID:10688190; IPI with DAS2 PMID:11283351; IPI with FUR1 PMID:16429126; IPI with FUR1 PMID:18719252; 5 more
- YDR239C: enables, IPI with BOI1 PMID:14737190; IPI with RVS167 PMID:14737190; IPI with BOI2 PMID:14737190; IPI with BOI1 PMID:19841731; 2 more
- AIM44: enables, IPI with RHO1 PMID:23468594; IPI with CDC42 PMID:23468594; IPI with NAP1 PMID:23468594; IPI with NIS1 PMID:23468594; 6 more
- PRE7: enables, IPI with PRE2 PMID:16429126; IPI with PRE2 PMID:17892321
- COX20: enables, IPI with COX2 PMID:10671482
- PHO4: enables, IPI with MSN5 PMID:9853758
- ARC19 (Arc19p): enables, IPI with MYO5 PMID:10648568; IPI with ARC40 PMID:11805826; IPI with ARC35 PMID:11805826; IPI with ARC18 PMID:11805826; 12 more
- HPC2: enables, IPI with HIR1 PMID:16264190; IPI with HIR1 PMID:19029251; IPI with HIR1 PMID:21179020; IPI with HIR1 PMID:37968396
- ATG8: enables, IPI with ATG7 PMID:10688190; IPI with BET1 PMID:10837468; IPI with ATG7 PMID:11100732; IPI with ATG3 PMID:11100732; 26 more
- APJ1: enables, IPI with SSA1 PMID:17892321; IPI with SSA2 PMID:17892321
- SSC1: enables, IPI with UniProtKB:P12294 PMID:10464305; IPI with RAD7 PMID:11805837; IPI with FUM1 PMID:11805837; IPI with MMS4 PMID:11805837; 9 more
- RBL2: enables, IPI with TUB2 PMID:18719252; IPI with TUB2 PMID:9914379
- RPA190: enables, IPI with RPC40 PMID:11805837; IPI with RPA135 PMID:11805837; IPI with PRP43 PMID:16227579; IPI with RPC40 PMID:16429126; 8 more
- MED11: enables, IPI with SRB6 PMID:10688190; IPI with SRB4 PMID:15477388; IPI with SRB6 PMID:15477388; IPI with SRB4 PMID:16429126; 12 more
- RDI1: enables, IPI with CDC42 PMID:10688190; IPI with RHO1 PMID:37968396; IPI with CDC42 PMID:37968396; IPI with RHO1 PMID:9242378; 1 more
- ROG1: enables, IPI with LSB3 PMID:14737190; IPI with LSB3 PMID:19841731
- PHO80: enables, IPI with PHO85 PMID:16429126; IPI with PHO85 PMID:18719252; IPI with PHO85 PMID:20489023; IPI with PHO85 PMID:37968396
- MSS51: enables, IPI with SSC1 PMID:16429126; IPI with COA1 PMID:17882259; IPI with COX14 (occurs in mitochondrion) PMID:17882260; IPI with COA1 PMID:17882260; 4 more
- UBP10: enables, IPI with DHR2 PMID:18467557; IPI with SIR4 PMID:26149687; IPI with DHR2 PMID:26149687; IPI with UTP22 PMID:26149687; 1 more
- VPS41: enables, IPI with VPS33 (occurs in fungal-type vacuole; occurs in HOPS complex) PMID:10944212; IPI with VPS33 (occurs in fungal-type vacuole; occurs in HOPS complex) PMID:16429126; IPI with VPS33 (occurs in fungal-type vacuole; occurs in HOPS complex) PMID:16601699; IPI with VPS33 (occurs in fungal-type vacuole; occurs in HOPS complex) PMID:37968396
- PAF1: enables, IPI with RTF1 PMID:11927560; IPI with LEO1 PMID:12242279; IPI with RTF1 PMID:12242279; IPI with CTR9 PMID:12242279; 18 more
- ENO2: enables, IPI with CCA1 PMID:11805826; IPI with CCA1 PMID:16429126; IPI with RSP5 PMID:16606443
- SAS4: enables, IPI with ASF1 PMID:11404324; IPI with ASF1 PMID:11731480; IPI with SAS2 PMID:11731480; IPI with RLF2 PMID:11731480; 5 more
- ALG11 (alpha-1,2-mannosyltransferase ALG11): enables, IPI with ALG1 PMID:15044395
- HIR3: enables, IPI with HIR2 PMID:16264190; IPI with HIR2 PMID:37968396
- YPT35: enables, IPI with YIF1 PMID:10688190; IPI with YIP1 PMID:15263065; IPI with YIP4 PMID:15263065; IPI with YIF1 PMID:15263065
- IBA57: enables, IPI with ISA1 PMID:18086897; IPI with ISA2 PMID:18086897
- MCM7: enables, IPI with ERG26 PMID:11805826; IPI with MCM3 PMID:12480933; IPI with MCM4 PMID:12480933; IPI with CSM1 PMID:15023545; 10 more
- EPL1: enables, IPI with YNG2 (occurs in NuA4 histone acetyltransferase complex; occurs in histone acetyltransferase complex) PMID:12672825; IPI with YNG2 (occurs in NuA4 histone acetyltransferase complex; occurs in histone acetyltransferase complex) PMID:15353583; IPI with YNG2 (occurs in NuA4 histone acetyltransferase complex; occurs in histone acetyltransferase complex) PMID:18719252; IPI with YNG2 (occurs in NuA4 histone acetyltransferase complex; occurs in histone acetyltransferase complex) PMID:21984211; 2 more
- APL3 (Apl3p): enables, IPI with APS2 PMID:11805826; IPI with APS2 PMID:16429126; IPI with APS2 PMID:18719252; IPI with APS2 PMID:37968396
- MYO5: enables, IPI with ARC19 PMID:10648568; IPI with VRP1 PMID:10648568; IPI with ARC40 PMID:10648568; IPI with VRP1 PMID:11743162; 66 more
- MSH2: enables, IPI with MSH6 PMID:11805837; IPI with MSH3 PMID:16429126; IPI with MSH6 PMID:16429126; IPI with MSH6 PMID:23267104; 6 more
- RRP9: enables, IPI with UTP22 (occurs in ribonucleoprotein complex) PMID:12150911; IPI with UTP22 (occurs in ribonucleoprotein complex) PMID:16429126; IPI with SGD1 PMID:18467557; IPI with UTP22 (occurs in ribonucleoprotein complex) PMID:29054886; 3 more
- THO2: enables, IPI with TEX1 PMID:11979277; IPI with TEX1 PMID:16429126; IPI with TEX1 PMID:37968396
- SWD1: enables, IPI with SWD3 (occurs in Set1C/COMPASS complex) PMID:10688190; IPI with SWD3 (occurs in Set1C/COMPASS complex) PMID:11742990; IPI with SWD3 (occurs in Set1C/COMPASS complex) PMID:16429126; IPI with SWD3 (occurs in Set1C/COMPASS complex) PMID:21179020; 1 more
- POP2: enables, IPI with CDC39 PMID:11733989; IPI with CCR4 (occurs in cytoplasm; occurs in P-body; occurs in CCR4-NOT core complex) PMID:11733989; IPI with MOT2 PMID:11733989; IPI with CAF40 PMID:11733989; 25 more
- TOM5: enables, IPI with EMC1 PMID:25313861; IPI with EMC5 PMID:25313861; IPI with EMC2 PMID:25313861
- CST6 (Cst6p): enables, IPI with ACA1 PMID:23661758; IPI with ACA1 PMID:37968396
- BUD3: enables, IPI with BUD4 PMID:11283351; IPI with AXL2 PMID:17460121; IPI with BUD4 PMID:37968396
- RFX1: enables, IPI with CYC8 PMID:9741624; IPI with TUP1 PMID:9741624
- DST1: enables, IPI with SPT8 PMID:21057455; IPI with SSN2 PMID:21057455
- NAP1: enables, IPI with HTA1 PMID:10688190; IPI with KCC4 PMID:10688190; IPI with NIS1 PMID:10688190; IPI with HTA1 PMID:11805837; 37 more
- CNS1: enables, IPI with HSP82 PMID:11805837; IPI with HSP82 PMID:15766533; IPI with HSC82 PMID:15766533; IPI with HSP82 PMID:15879519; 7 more
- FCF1: enables, IPI with MPP10 PMID:16769905; IPI with MPP10 PMID:37968396
- PPZ1: enables, IPI with CAB3 PMID:16429126; IPI with SIS2 PMID:18467557; IPI with CAB3 PMID:18467557; IPI with VHS3 PMID:18467557; 10 more
- KRE33: enables, IPI with UTP18 PMID:11805837; IPI with RRP5 PMID:24239293; IPI with UTP18 PMID:29054886; IPI with ESF1 PMID:29054886; 3 more
- RIX1: enables, IPI with IPI3 PMID:11805837; IPI with IPI3 PMID:14690591; IPI with IPI3 PMID:15528184; IPI with IPI3 PMID:16429126; 2 more
- HFI1: enables, IPI with GCN5 PMID:11805837; IPI with SPT3 PMID:12186975; IPI with SPT8 PMID:12186975; IPI with SPT20 PMID:12186975; 73 more
- FMC1: enables, IPI with ATP12 PMID:16429126; IPI with ATP12 PMID:37968396
- SGT2: enables, IPI with MDY2 PMID:10688190; IPI with YBR137W PMID:16429126; IPI with GET4 PMID:16429126; IPI with YDJ1 PMID:17441508; 13 more
- RPC40: enables, IPI with RPC19 PMID:10688190; IPI with RPA190 PMID:11805837; IPI with RPC19 PMID:11805837; IPI with RPA190 PMID:16429126; 11 more
- ISA1 (Fe-binding Fe/S cluster assembly protein ISA1): enables, IPI with IBA57 PMID:18086897; IPI with ISA2 PMID:21987576
- PAM1: enables, IPI with PKH3 PMID:20489023
- UBX5: enables, IPI with CDC48 PMID:15258615; IPI with CDC48 PMID:22466964; IPI with CDC53 PMID:22466964; IPI with CDC48 PMID:37968396; 1 more
- SAS2: enables, IPI with ASF1 PMID:11731480; IPI with SAS4 PMID:11731480; IPI with RLF2 PMID:11731480; IPI with ASF1 PMID:21179020; 2 more
- IKI3: enables, IPI with IKI1 (occurs in transcription elongation factor complex) PMID:11435442; IPI with ELP2 (occurs in transcription elongation factor complex) PMID:11435442; IPI with ELP4 (occurs in transcription elongation factor complex) PMID:11435442; IPI with ELP6 (occurs in transcription elongation factor complex) PMID:11435442; 22 more
- HAP5: enables, IPI with HAP2 PMID:10688190; IPI with HAP2 PMID:11805837; IPI with HAP2 PMID:16278450; IPI with HAP2 PMID:16429126; 1 more
- RRP36: enables, IPI with CKA1 PMID:20038530; IPI with KRR1 PMID:20038530; IPI with PWP2 PMID:20038530; IPI with UTP22 PMID:20038530; 16 more
- LYS4: enables, IPI with RSP5 PMID:16606443
- DSC2: enables, IPI with UBX3 PMID:25078903
- NOP2: enables, IPI with NOG1 PMID:16429126; IPI with NOG1 PMID:16888624; IPI with NOG1 PMID:37968396
- NKP2 (Nkp2p): enables, IPI with NKP1 PMID:10688190; IPI with NKP1 PMID:16429126; IPI with NKP1 PMID:18719252; IPI with NKP1 PMID:37968396
- PEX3: enables, IPI with INP1 (occurs in peroxisome) PMID:23900285; IPI with SPF1 PMID:32541053; IPI with PEX19 (has input PEX19) PMID:9418908
- MIA40 (Mia40p): enables, IPI with ERV1 (occurs in mitochondrion) PMID:18787558; IPI with ATP23 PMID:22990235; IPI with ERV1 (occurs in mitochondrion) PMID:26416881
- PFK26 (6-phosphofructo-2-kinase): enables, IPI with SSB1 PMID:16429126; IPI with SSB1 PMID:17559233
- SAW1: enables, IPI with RAD1 PMID:11805837; IPI with RAD1 PMID:16429126; IPI with RAD1 PMID:18719252; IPI with RAD1 PMID:23299942; 1 more
- RPL5: enables, IPI with NOG1 PMID:16429126; IPI with NOG1 PMID:16888624
- STU2: enables, IPI with DAM1 (occurs in kinetochore) PMID:12925767; IPI with DAM1 (occurs in kinetochore) PMID:25751138; IPI with STU2 PMID:29187574
- VMA10: enables, IPI with VMA4 PMID:19081055; IPI with VMA4 PMID:23000382; IPI with VMA4 PMID:37968396
